Phenotype: endocrine pancreas development
Species: Danio rerio
Database: ZFIN single-gene phenotypes, by affected structure or process
Description: The process whose specific outcome is the progression of the endocrine pancreas over time, from its formation to the mature structure. The endocrine pancreas is made up of islet cells that produce insulin, glucagon and somatostatin.
Identifier: GO:0031018
Parent terms: is a animal gross anatomical part developmental process; part of pancreas development; part of endocrine system development
Child terms with annotated genes: type B pancreatic cell differentiation (8); pancreatic A cell differentiation (3); pancreatic D cell differentiation (1)
Aspect: biological process

Genes whose perturbation gives this phenotype (26):
- adamts9 (ADAM metallopeptidase with thrombospondin type 1 motif, 9): (disrupted) nl1Tg + MO1-adamts9 ZDB-PUB-160311-1
- bms1 (BMS1 ribosome biogenesis factor): (disrupted) bms1<sq163/sq163> ZDB-PUB-121010-24
- camk1da (calcium/calmodulin dependent protein kinase IDa): (disrupted) nl1Tg + MO2-camk1da ZDB-PUB-160311-1
- dachb (dachshund b): (disrupted) AB + MO2-dachb + MO4-tp53 ZDB-PUB-210116-9; (disrupted) WT + MO2-dachb ZDB-PUB-101011-2
- dhps (deoxyhypusine synthase): (disrupted) WT + MO1-dhps ZDB-PUB-150825-54; (disrupted) jh1Tg + MO1-dhps ZDB-PUB-150825-54
- fzd2 (frizzled class receptor 2): (disrupted) WT + MO2-fzd2 + MO3-fzd2 ZDB-PUB-051101-8; (disrupted) zf5Tg + MO2-fzd2 + MO3-fzd2 ZDB-PUB-051101-8
- gckr (glucokinase regulator): (disrupted) nl1Tg + MO1-gckr ZDB-PUB-160311-1
- klhl42 (kelch like family member 42): (disrupted) nl1Tg + MO1-klhl42 ZDB-PUB-160311-1
- mnx1 (motor neuron and pancreas homeobox 1): (decreased process quality) AB + MO1-mnx1 ZDB-PUB-111026-6; (disrupted) m1018Tg; nl1Tg + MO2-mnx1 ZDB-PUB-111114-14; (disrupted) WT + MO2-mnx1 ZDB-PUB-111114-14
- neurod1 (neuronal differentiation 1): (disrupted) WT + MO3-neurod1 ZDB-PUB-130712-10; (disrupted) WT + MO2-neurod1 ZDB-PUB-130712-10
- nkx2.2a (NK2 homeobox 2a): (disrupted) AB + MO6-nkx2.2a ZDB-PUB-090921-20
- notch2 (notch receptor 2): (disrupted) nl1Tg + MO1-notch2 ZDB-PUB-160311-1
- noto (notochord homeobox): (decreased process quality) noto<tk241/tk241> ZDB-PUB-010205-4
- nr5a1a (nuclear receptor subfamily 5, group A, member 1a): (process quality) zf5Tg + MO2-nr5a1a ZDB-PUB-101027-29
- pax4 (paired box 4): (disrupted) nl1Tg + MO3-pax4 ZDB-PUB-160311-1
- pdx1 (pancreatic and duodenal homeobox 1): (disrupted) m1018Tg; nl1Tg + MO1-pdx1 ZDB-PUB-111114-14; (decreased process quality) pdx1<uh10/uh10>; ml2Tg ZDB-PUB-200307-17; (disrupted) WT + MO1-pdx1 ZDB-PUB-111114-14; 2 more
- pepd (peptidase D): (disrupted) nl1Tg + MO1-pepd ZDB-PUB-160311-1
- rfx6 (regulatory factor X, 6): (disrupted) WT + MO1-rfx6 ZDB-PUB-100105-31; (disrupted) WT + MO2-rfx6 ZDB-PUB-100105-31
- rgs4 (regulator of G protein signaling 4): (disrupted) m1018Tg + MO1-rgs4 ZDB-PUB-110920-20
- septin15 (septin 15): (decreased process quality) nl1Tg + MO1-septin15 ZDB-PUB-160427-3
- sox4b (SRY-box transcription factor 4b): (disrupted) AB + MO1-sox4b ZDB-PUB-050803-9; (disrupted) AB + MO2-sox4b ZDB-PUB-050803-9
- tdgf1 (teratocarcinoma-derived growth factor 1): (decreased process quality) tdgf1<m134/m134> (AB) ZDB-PUB-010205-4
- tm4sf4 (transmembrane 4 L six family member 4): (disrupted) WT + MO2-tm4sf4 ZDB-PUB-110719-2
- wnt5b (wingless-type MMTV integration site family, member 5b): (disrupted) WT + MO2-wnt5b ZDB-PUB-051101-8
- zfand3 (zinc finger, AN1-type domain 3): (disrupted) nl1Tg + MO1-zfand3 ZDB-PUB-160311-1
- zgc:153115 (zgc:153115): (disrupted) nl1Tg + MO1-zgc:153115 ZDB-PUB-160311-1

Further genes annotated to more specific terms (7):
cdx4, hnf1ba, ins, lama1, myt1b, pax6b, sox9b
